EPM2A (Homo sapiens): relations recorded in curated interaction databases

EPM2A interacts with AIP (BioGRID) [PMID 28675297]; ANKMY2 (BioGRID) [PMID 28675297]; ATXN1 (BioGRID) [PMID 29852174]; BECN1 (BioGRID) [PMID 31758957]; BRDT (BioGRID) [PMID 30554943]; CCK (IntAct) [PMID 32814053]; CCT5 (BioGRID) [PMID 28675297]; CLUH (BioGRID) [PMID 28675297]; COX5A (BioGRID) [PMID 26493215]; EIF2B1 (BioGRID) [PMID 26493215]; EPM2AIP1 (BIND/HPRD) [PMID 12782127]; FKBP5 (BioGRID) [PMID 28675297]; GSK3B (BioGRID) [PMID 16115820]; GYS1 (IntAct) [PMID 14532330]; HEXIM1 (BioGRID) [PMID 29845934]; HMGXB4 (BioGRID) [PMID 26493215]; HSPA4 (BioGRID) [PMID 28675297]; HSPA4L (BioGRID) [PMID 28675297]; LAMP2 (IntAct) [PMID 32814053]; MAX (BIND) [PMID 12808131]; MCMBP (BioGRID) [PMID 28675297]; MYC (BIND) [PMID 12808131]; NFU1 (BioGRID/HPRD) [PMID 12915448]; NHLRC1 (IntAct/BioGRID) [PMID 15930137, 16115820, 18029386, 18617530, 21505799, 22578008 and 6 more]; OTUB1 (IntAct/BioGRID) [PMID 26752685].
EPM2A interacts with PIK3C3 (BioGRID) [PMID 31758957]; PIK3R4 (BioGRID) [PMID 31758957]; PKM (BioGRID) [PMID 26493215]; PPP1R3C (IntAct/BioGRID) [PMID 14532330, 18070875, 26493215, 30041081]; PPP1R3D (BioGRID) [PMID 23624058, 30041081]; PPP5C (BioGRID) [PMID 28675297]; PPP6R1 (BioGRID) [PMID 28675297]; PPP6R2 (BioGRID) [PMID 28675297]; PRKAA1 (BioGRID) [PMID 21728993]; PRKAA2 (BioGRID) [PMID 18029386]; PRKAB2 (IntAct/BioGRID) [PMID 18029386, 28514442]; PSMB1 (BioGRID) [PMID 28675297]; PSMC3 (BioGRID) [PMID 26493215]; PSMD4 (BioGRID) [PMID 28675297]; PSME3 (BioGRID) [PMID 28675297]; PTGES3 (BioGRID) [PMID 28675297]; PYGB (BioGRID) [PMID 33961781]; RPL10 (IntAct/BioGRID) [PMID 26496610]; SH3GLB1 (IntAct) [PMID 32814053]; SQSTM1 (BioGRID) [PMID 26546463]; SRPK2 (BioGRID) [PMID 26167880]; STBD1 (IntAct/BioGRID) [PMID 26186194, 28514442, 33961781]; STIP1 (BioGRID) [PMID 28675297]; STUB1 (BioGRID) [PMID 21652633]; TAF1 (BIND) [PMID 12808131].
EPM2A interacts with TDG (BioGRID) [PMID 26493215]; TOMM34 (BioGRID) [PMID 28675297]; TOMM70 (BioGRID) [PMID 28675297]; TOPORS (BioGRID) [PMID 26493215]; UBA1 (IntAct) [PMID 15930137]; UBE2N (BioGRID) [PMID 26546463]; VBP1 (BioGRID) [PMID 28675297]; VCP (BioGRID) [PMID 28675297]; ZRANB1 (BioGRID) [PMID 35944360].